T cell:Optic Nerve
Homo sapiens, Enrichr library CellMarker Augmented 2021

Set type: marker genes of a cell type
Resource: http://biocc.hrbmu.edu.cn/CellMarker/

Genes (98):
CD2, CD247, CD28, CD3D, CD3E, CD3G, CD40LG, CD48, CD5, CD52, CD6, CD7, CD8B, CD96, CTLA4, CTSW, CXCR3, FASLG, GIMAP5, GIMAP7, GNLY, GPR171, GPR174, GRAP2, GZMA,
GZMB, GZMH, GZMK, GZMM, ICOS, IL2RG, ITGAL, ITK, JAML, KLRB1, LCK, LTB, NKG7, P2RY10, PRF1, PTPRC, PTPRCAP, PYHIN1, SCML4, SH2D1A, SIRPG, SIT1, SLA2, SLAMF6, THEMIS,
TIGIT, TRAC, TRAF3IP3, TRAT1, TRAV12-1, TRAV12-2, TRAV12-3, TRAV13-1, TRAV13-2, TRAV14DV4, TRAV17, TRAV19, TRAV21, TRAV26-1, TRAV29DV5, TRAV4, TRAV8-2, TRAV8-3, TRAV8-4, TRAV8-6, TRAV9-2, TRBC1, TRBC2, TRBV10-3, TRBV18,
TRBV19, TRBV2, TRBV20-1, TRBV27, TRBV29-1, TRBV3-1, TRBV4-1, TRBV5-1, TRBV5-4, TRBV5-6, TRBV6-1, TRBV6-2, TRBV6-5, TRBV7-2, TRBV7-8, TRBV7-9, TRBV9, TRDV1, TRGC2, TRGV10, UBASH3A, ZAP70, ZNF831
